# coreceptor activity involved in canonical Wnt signaling pathway (GO:1904928)

Organism: Mus musculus
Source: miEAA, GO Annotations indirect mature

microRNAs (4):
- mmu-miR-149-5p
- mmu-miR-497a-5p
- mmu-miR-340-5p
- mmu-miR-21a-5p
